Phenotype: subarterial ventricular septal defect
Species: Mus musculus
Database: Mouse Genome Informatics, Mammalian Phenotype annotations of single-gene genotypes
Description: abnormal communications between the two lower chambers of the heart, located beneath the pulmonic valve, communicating with the RV outflow tract above the supraventricular crest, and are associated with aortic regurgitation secondary to the prolapse of the right aortic cusp
Identifier: MP:0010417
Synonyms: conal septal defect; conal septal ventricular septal defect; conus ventricular septal defect; infundibular ventricular septal defect; outlet ventricular septal defect; subarterial doubly committed ventricular septal defect
Parent terms: is a ventricular septal defect

Genes whose perturbation gives this phenotype (1):
- Bmp10 (bone morphogenetic protein 10): Bmp10<b2b2711Clo>/Bmp10<b2b2711Clo>
